GO term: fibroblast growth factor receptor apoptotic signaling pathway
Species: Mus musculus
Database: Gene Ontology annotations
Description: An apoptotic signaling pathway that starts with a ligand binding to, or being withdrawn from, a fibroblast growth factor receptor (FGFR).
Identifier: GO:1902178
Synonyms: FGF receptor signaling pathway involved in apoptotic cell death; FGF receptor signaling pathway involved in apoptotic process; FGF receptor signaling pathway involved in apoptotic programmed cell death; FGF receptor signaling pathway involved in programmed cell death by apoptosis; FGF receptor signalling pathway involved in apoptotic cell death; FGF receptor signalling pathway involved in apoptotic process
Parent terms: is a fibroblast growth factor receptor signaling pathway; is a extrinsic apoptotic signaling pathway
Aspect: biological process
Evidence codes: IDA direct assay; IMP mutant phenotype; ISO sequence orthology; ISS sequence or structural similarity

Genes annotated directly (3):
- Fgf10 (fibroblast growth factor 10): acts upstream of or within, IDA (part of mammary gland specification) PMID:16720875; IMP (part of mammary gland specification) PMID:16720875; ISO (part of mammary gland specification)
- Fgfr2 (fibroblast growth factor receptor 2): acts upstream of or within, IMP (part of mammary gland specification) PMID:16720875
- Fgfr3 (fibroblast growth factor receptor 3): involved in, ISS; ISO
